# Intermediate DEND syndrome

Organism: Homo sapiens
Source: Orphanet rare diseases and associated genes

A rare genetic neonatal diabetes mellitus syndrome characterized by neonatal insulin-dependent diabetes mellitus, mild motor, speech or cognitive delay, and absence of epilepsy. Is it a less severe form of DEND syndrome.

Associated genes (1):
- KCNJ11 (potassium inwardly rectifying channel subfamily J member 11): disease-causing germline mutation(s) (gain of function)

Identifier: ORPHA:99989
Parent terms: is a Monogenic disease with epilepsy; is a Neonatal diabetes mellitus
